# ErbB-3 class receptor binding

Organism: Bos taurus
Source: Gene Ontology annotations
Aspect: molecular function
Evidence codes: IEA electronic annotation; ISS sequence or structural similarity

Binding to the protein-tyrosine kinase receptor ErbB-3/HER3.

Genes annotated directly (3):
- CDK5 (cyclin dependent kinase 5): enables, IEA; ISS
- ERBB2 (erb-b2 receptor tyrosine kinase 2): enables, IEA
- PIK3R1 (phosphoinositide-3-kinase regulatory subunit 1): enables, ISS

Identifier: GO:0043125
Synonyms: HER3 receptor binding
Parent terms: is a signaling receptor binding
